Organism: Homo sapiens
Source: Probes & Drugs

Targets (9):
- ALOX15 (arachidonate 15-lipoxygenase): biochemical pActivity 4.9
- APP (amyloid beta precursor protein): biochemical pActivity 5.04
- CYBB (cytochrome b-245 beta chain): biochemical pActivity 5.3; cellular pActivity 5.52
- GAA (alpha glucosidase): biochemical pActivity 4.5
- MAPT (microtubule associated protein tau): biochemical pActivity 5.55
- NOX1 (NADPH oxidase 1): biochemical pActivity 5.93; cellular pActivity 6.81
- NOX3 (NADPH oxidase 3): biochemical pActivity 5.52; cellular pActivity 5.52
- NOX4 (NADPH oxidase 4): biochemical pActivity 5.3; cellular pActivity 5.52
- SNCA (synuclein alpha): biochemical pActivity 5.22

Compound: ML171
